# DORZOLAMIDE

Organism: Homo sapiens
Source: Harmonizome dataset DGIdb Drug Targets 2026
Set type: drug
Association: protein-drug associations by data aggregation and curation
Measurement: association by data aggregation

5,6-Dihydro-4H-thieno[2,3-b]thiopyran-2-sulfonamide 7,7-dioxide in which hydrogens at the 4 and 6 positions are substituted by ethylamino and methyl groups, respectively (4S, trans-configuration). A carbonic anhydrase inhibitor, it is used as the hydrochloride in ophthalmic solutions to lower increased intraocular pressure in the treatment of open-angle glaucoma and ocular hypertension. (Chemical Entities of Biological Interest Ontology, CHEBI_4702)

Genes (4):
- CA14 (carbonic anhydrase 14)
- CA7 (carbonic anhydrase 7)
- CA2 (carbonic anhydrase 2)
- CA1 (carbonic anhydrase 1)

Link: https://dgidb.org/results?searchType=drug&searchTerms=DORZOLAMIDE
